# MP_ABNORMAL_URINE_CALCIUM_LEVEL

Organism: Mus musculus
Source: MSigDB 2026.2.Mm, Mammalian Phenotype Ontology

any change in the amount of calcium in the urine

Members (32):
- Akr1b1 (aldo-keto reductase family 1 member B)
- Atp6v1b1 (ATPase, H+ transporting, lysosomal V1 subunit B1)
- Casr (calcium-sensing receptor)
- Cav1 (caveolin 1, caveolae protein)
- Clcn5 (chloride channel, voltage-sensitive 5)
- Cldn16 (claudin 16)
- Cldn2 (claudin 2)
- Cldn4 (claudin 4)
- Cyp24a1 (cytochrome P450, family 24, subfamily a, polypeptide 1)
- Gcm2 (glial cells missing homolog 2)
- Gpr4 (G protein-coupled receptor 4)
- Gprc6a (G protein-coupled receptor, family C, group 6, member A)
- Hnf1a (HNF1 homeobox A)
- Kcnj10 (potassium inwardly-rectifying channel, subfamily J, member 10)
- Kctd1 (potassium channel tetramerisation domain containing 1)
- Mmut (methylmalonyl-Coenzyme A mutase)
- Mtnr1a (melatonin receptor 1A)
- Phex (phosphate regulating endopeptidase homolog, X-linked)
- Slc12a1 (solute carrier family 12, member 1)
- Slc12a3 (solute carrier family 12, member 3)
- Slc26a1 (solute carrier family 26 (sulfate transporter), member 1)
- Slc34a1 (solute carrier family 34 (sodium phosphate), member 1)
- Slc34a2 (solute carrier family 34 (sodium phosphate), member 2)
- Slc34a3 (solute carrier family 34 (sodium phosphate), member 3)
- Slc4a1 (solute carrier family 4 (anion exchanger), member 1)
- Slc4a11 (solute carrier family 4, sodium bicarbonate transporter-like, member 11)
- Slc4a4 (solute carrier family 4 (anion exchanger), member 4)
- Stk39 (serine/threonine kinase 39)
- Tfap2b (transcription factor AP-2 beta)
- Trpv5 (transient receptor potential cation channel, subfamily V, member 5)
- Umod (uromodulin)
- Vdr (vitamin D (1,25-dihydroxyvitamin D3) receptor)

Exact source: MP:0002985
